acting
Homo sapiens, Harmonizome dataset GeneRIF Biological Term Annotations

Set type: biological term
Association: gene-biological term associations from literature-supported statements describing functions of genes
Measurement: association by literature curation

Genes (640):
STAG2, FANCM, TCF7L2, GLIPR1, RPL12, KCNB1, EEF1A2, FOXP3, SOX9, HLA-E, AGTR2, MME, SENP3, TBX21, GSN, FBXW7, SNAI1, AKR1B1, MIR373, DPP4, CCL26, PRKCI, ASIC3, POLR2A, GFAP,
HCRT, XRCC5, SLC6A4, IL16, TLR2, PTGS2, TSC2, MUTYH, GADD45GIP1, IL4, TP63, FAF1, COL1A1, DDX46, EPO, NLRP3, ANXA2, RIGI, HDAC6, DRD2, GLI3, SOD1, NPTX1, HSP90AA1, CACNA1I,
CTSD, LEP, EGF, TNFRSF1A, MDM2, SRC, MXI1, GZMA, HNRNPD, PIM1, IRS1, GSTP1, PDE6D, CHEK2, MAPKAPK2, CTNNB1, UCHL1, POU1F1, RAD51, KISS1, VKORC1, TRIO, CDK2, BCAR1, NTRK3,
HAND2-AS1, PDSS2, ANXA1, BID, ATAD5, PARK7, TMEM106B, DCN, CLEC7A, PTK2B, AGER, NAMPT, RAD21, GPR119, ADA, UCN3, USP24, ZMYM4, NFKB1, NPC1, NOX4, ITGA5, SLC6A3, ATF2, RTP1,
AK2, ZNF224, IL15RA, PEG10, MAFK, MIR7-2, CXCR3, CD40, CACNA1H, SKI, WWP1, BDNF, IL23R, CXCL12, SREBF1, SIX1, MYO10, TBXA2R, IL6, RAF1, GABRR1, USP40, ESR1, EDNRA, DHX36,
ADIPOQ, NOG, MIR34A, GRK5, CCND2, LIF, BRCA1, SEC14L2, OTX1, VCAN, HIP1R, AGTR1, TLR7, MECP2, PRIMPOL, MAP3K7, PIK3R6, CASP4, XIAP, KDR, NKAP, APOBEC3G, BLVRA, ITGB3, SCN5A,
CDKN1A, MIF, ASAP2, GAR1, PROK1, CMKLR1, BAALC, NRG1, ABCC8, MAOB, TNF, GPHN, BRCA2, TCF12, IFRD1, KRAS, FLT1, JDP2, PDXK, SPI1, AKT1, CYP2C9, MSMP, MIR155, IL11,
RACK1, DNMT1, HLA-G, MC1R, DIRAS3, PAK5, PTPN11, IER3, MCL1, PPP1R1C, MMP9, LMNA, CCR3, IL33, AQP4, ADCYAP1, PAWR, PIAS3, IGFBP3, CYSLTR1, GALR1, NTRK2, PRPF31, TGFB3, IGF2,
NVL, PTPN14, LPA, CDKN2A, NLK, MAPKAP1, TSLP, GSK3B, TAP1, PTEN, ALDH2, ZBTB48, SPCS1, SLC5A5, CD9, IFNG, PRKCE, CREB1, RHOB, BCL2L11, LPCAT3, FMR1, RTN3, MSN, CHAT,
AXIN2, COPS2, CRH, LARP7, NR2E3, MAP2K4, HTT, USP9Y, FGFR1, PPARD, YY1, DOK5, APPL1, USP34, SETD7, AXIN1, ABCG2, MAPK15, NFE2L2, CCR5, HIF1A, HBP1, CRK, MYC, PDGFRB,
ATM, DLL4, RAB43, COMT, OAZ1, BLM, PRKCD, VDAC1, DEFA5, DGAT1, DRD4, APPL2, TXNDC5, NPHS1, MAP6, ZFHX3, HNRNPA2B1, HERC1, KMT2A, MTRR, AGO2, SLC16A4, RIPK1, IL7, LGALS3,
IL5, GADD45A, BIRC3, ATR, DAZAP1, MYCN, SRD5A2, SCD, CXCR1, PA2G4, ADAP1, IL18, SH3GLB1, IL1B, MAPK8, STK39, GON4L, IGF1R, ESPL1, NR3C1, HNRNPK, PPARG, GBF1, IFNA1, IL10,
ELF3, DUSP6, APLN, MIR7-3, XPO1, MIR204, TLR4, IQGAP1, RRAS, DUSP16, JUN, PAEP, DRD3, BCL2, ARL11, LTB4R2, GNL3, GNB1, MAPK1, RHOC, CTSL, PRKAB1, MIR182, CA2, CDC25B,
CCKBR, STRAP, PIN1, RNF144B, ISG15, CDH2, MIR33A, ZNF24, AVPR2, CREM, ARFGEF1, MLH1, BTG2, ANGPT1, TNFRSF1B, TGFB2, TERT, PRKN, ADD1, RETNLB, AMER1, SENP1, SERPINA2, ADAT2, USP9X,
MAD2L1BP, MUC5AC, TNFSF11, RAB11FIP1, DUSP10, GEN1, ABALON, KIF22, HLA-DOB, MAP3K11, RET, CASR, NPAT, LEF1, SGMS2, SATB2, RBMS3, MAPK14, NF1, STAT1, NR1H4, PDIA3, PPP1R9B, PTK2, COL1A2,
ARF1, CCL11, SORT1, CYBA, CBL, IL15, KCNJ5, EPHB2, TRMU, MAD2L1, CFTR, FST, COL3A1, RPSA, PCBP1, PLA2G6, ROCK1, GAST, FPR1, IL1A, CD93, PRKCQ, GLS2, IL3, RPRM,
GP6, MIR122, PARD6A, LIMK2, CASP8AP2, WT1, C3, CLTA, SENP2, DAB2, APP, PSCA, OPN1LW, PROX1, CYP17A1, ATF4, CNR1, STAR, CPD, WASF1, KLF6, DLC1, P2RX7, HNRNPA1, ADAMTS13,
MUS81, ARF6, ZNF750, MUC1, SQLE, SPP1, NEWENTRY, FOLR2, HMOX1, BIRC5, CYP7A1, EPX, KLK14, XBP1, MAPT, RAB10, SMARCA4, RHOA, MIR520C, EDN1, TSPYL2, MAPK3, PDK4, NR4A1, PGR,
CXCR4, AQP1, DGAT2, IGF2BP3, CSF2, ATXN3, ELAVL1, SPPL3, ADGRG1, ACVRL1, PLG, MBD4, ZBTB14, SUMO2, MMP1, GKN1, TGFBR2, ZBTB32, PDK2, ACE, LALBA, IGFBP5, AR, PEX5, GLUD2,
AMFR, MIR223, TRPV4, PRKCH, MARCHF6, MEPE, ESR2, PRDM1, USP12, TIMP2, ARHGAP15, RAB1A, SYVN1, PTX3, OGG1, CXCL8, CYBB, TOX2, C1QTNF3, GJA1, F2RL1, MIR34C, PPARGC1A, ECT2, SELENOS,
TGFBI, KLF4, IRF2BPL, SUMO3, CDC37, IGF1, ZBTB35, CNOT3, GHRL, EPAS1, PRDM2, CASP3, HCRTR1, VEGFD, DEFB1, ARFGEF2, RPGR, FOXO1, PPA1, BAG1, FLRT1, CCN2, ADIPOR1, CHEK1, TP53,
ADAR, HMGB1, GAPDH, MTREX, CAVIN1, CD14, SALL2, MTOR, YBX1, HLA-DOA, MIR203A, AICDA, UCN2, MLLT3, EGFR, HLA-F, P2RX1, IL25, RARRES2, CTCF, EDN3, CCN3, MAK, FGF2, KCNMB1,
FBLN1, SPTBN2, ELK1, NOS3, CDX2, ENPP1, MUC5B, IL2, VEGFA, FGFR2, IL27, PRG4, PPARA, LSR, TGFB1I1, INSL3, CRP, BRAF, JAG1, RAB34, HDAC9, E2F1, MC4R, HPSE, CPT1A,
STAT3, CCL5, SIGLEC5, HNRNPA1P10, SFN, SULT2B1, CDK1, BAX, ADM2, F5, GRK4, RB1, APRG1, PLA2G1B, APOE, TGFB1, FGF19, TRAF3, HRG, CYLD, RBBP8, OPN1MW, HAND2, CCK, MIR7-1,
S100A10, CLU, RAC1, CNR2, KNG1, ANO1, PYCARD, APOH, SULT1A1, NR1H3, CCR2, GAS6, F2R, SNCA, TCF7, IFNGR1, ZFP36, SRY, NFIL3, TRPV6, CIITA, ABL1, MRE11, ARRB1, NRP1,
WNT7B, KCNJ8, RAD52, ABCD2, MMP2, CAPN2, TMEM214, PRL, TSC1, EXOC5, FOXA2, ADRA1A, MC3R, ACKR3, CCL2
